# autoinducer AI-2 transmembrane transport

Organism: Mus musculus
Source: Gene Ontology annotations
Aspect: biological process
Evidence codes: IBA biological aspect of ancestor

The process in which (2R,4S)-2-methyltetrahydrofuran-2,3,3,4-tetrol (autoinducer AI-2) is transported across a membrane. AI-2 is produced by prokaryotes and is believed to play a role in quorum sensing.

Genes annotated directly (1):
- Tmem245 (transmembrane protein 245): involved in, IBA

Identifier: GO:1905887
Synonyms: (2R,4S)-2-methyltetrahydrofuran-2,3,3,4-tetrol transmembrane transport; AI-2 transmembrane transport; autoinducer 2 transmembrane transport
Parent terms: is a polyol transmembrane transport
